GO term: gamma-aminobutyric acid:sodium:chloride symporter activity
Species: Rattus norvegicus
Database: Gene Ontology annotations
Description: Enables the transfer of a solute or solutes from one side of a membrane to the other according to the reaction: gamma-aminobutyric acid(out) + Na+(out) + Cl-(out) = gamma-aminobutyric acid(in) + Na+(in) + Cl(in).
Identifier: GO:0005332
Synonyms: 4-aminobutanoate:sodium symporter activity; 4-aminobutyrate:sodium symporter activity; betaine/GABA:sodium symporter activity; GABA:sodium symporter activity; gamma-aminobutyric acid:sodium symporter activity
Parent terms: is a amino acid:sodium symporter activity; is a organic acid:sodium symporter activity; is a gamma-aminobutyric acid transmembrane transporter activity; is a secondary active monocarboxylate transmembrane transporter activity; is a sodium:chloride symporter activity
Aspect: molecular function
Evidence codes: IBA biological aspect of ancestor; IDA direct assay; IEA electronic annotation; ISO sequence orthology; ISS sequence or structural similarity; TAS traceable author statement

Genes annotated directly (6):
- Slc6a6 (solute carrier family 6 member 6): enables, IDA PMID:18501699; IBA; ISO
- Slc6a1 (solute carrier family 6 member 1): enables, IDA PMID:18054861; IDA PMID:1975955; IDA PMID:21775701; IEA; 2 more
- Slc6a11 (solute carrier family 6 member 11): enables, IDA PMID:1400419; IDA PMID:1497897; IEA; IBA; 1 more
- Slc6a13 (solute carrier family 6 member 13): enables, IDA PMID:1400419; IDA PMID:22896705; IEA; IBA; 1 more
- Slc6a12 (solute carrier family 6 member 12): enables, TAS PMID:15073174; IEA; ISS; IBA; 1 more
- Slc6a8 (solute carrier family 6 member 8): enables, IBA
